# adenine catabolic process

Organism: Escherichia coli K-12
Source: Gene Ontology annotations
Aspect: biological process
Evidence codes: IEA electronic annotation

The chemical reactions and pathways resulting in the breakdown of adenine, 6-aminopurine, one of the 5 main bases found in nucleic acids and a component of numerous important derivatives of its corresponding ribonucleoside, adenosine.

Genes annotated directly (1):
- adeD (adenine deaminase): involved in, IEA

Identifier: GO:0006146
Synonyms: adenine breakdown; adenine catabolism; adenine degradation
Parent terms: is a purine nucleobase catabolic process; is a adenine metabolic process
